GO term: glycine N-methyltransferase activity
Species: Rattus norvegicus
Database: Gene Ontology annotations
Description: Catalysis of the reaction: S-adenosyl-L-methionine + glycine = S-adenosyl-L-homocysteine + sarcosine.
Identifier: GO:0017174
Parent terms: is a N-methyltransferase activity; is a S-adenosylmethionine-dependent methyltransferase activity
Aspect: molecular function
Evidence codes: EXP inferred from experiment; IBA biological aspect of ancestor; IDA direct assay; IEA electronic annotation; IMP mutant phenotype; ISO sequence orthology

Genes annotated directly (1):
- Gnmt (glycine N-methyltransferase): enables, IMP PMID:10756111; IDA PMID:12054489; EXP PMID:12859184; IDA PMID:15340920; 5 more
